rhombomere 4 formation (GO:0021663)
Danio rerio, FishEnrichr library GO Biological Process GeneRIF Predicted zscore

Set type: genes predicted for the term from their co-expression with genes already linked to it

Genes (102):
- nog1 (noggin 1)
- carm1 (coactivator associated arginine methyltransferase 1)
- qki2 (QKI, KH domain containing, RNA binding 2)
- her1 (hairy-related 1)
- cdx4 (caudal type homeobox 4)
- pard6gb (par-6 family cell polarity regulator gamma b)
- efnb2b (ephrin B2b)
- rarab (retinoic acid receptor, alpha b)
- panx1a (pannexin 1a)
- greb1 (growth regulating estrogen receptor binding 1)
- cldnk (claudin k)
- meis3 (myeloid ecotropic viral integration site 3)
- gli1 (GLI family zinc finger 1)
- lig3 (DNA ligase 3)
- notch3 (notch receptor 3)
- prps1a (phosphoribosyl pyrophosphate synthetase 1A)
- nolc1 (nucleolar and coiled-body phosphoprotein 1)
- fbn3 (fibrillin 3)
- nucleolin (nucleolin multifunctional protein)
- ncaph (non-SMC condensin I complex, subunit H)
- dag1 (dystroglycan 1)
- sall4 (spalt-like transcription factor 4)
- sae1 (SUMO1 activating enzyme subunit 1)
- dvl2 (dishevelled segment polarity protein 2)
- sox2 (SRY-box transcription factor 2)
- pes1 (pescadillo ribosomal biogenesis factor 1)
- cyp2aa9 (cytochrome P450, family 2, subfamily AA, polypeptide 9)
- id1 (inhibitor of DNA binding 1, HLH protein)
- amotl2a (angiomotin like 2a)
- smo (smoothened, frizzled class receptor)
- myf5 (myogenic factor 5)
- snai1a (snail family zinc finger 1a)
- prpf8 (pre-mRNA processing factor 8)
- elavl1a (ELAV like RNA binding protein 1a)
- ephb4a (eph receptor B4a)
- boc (BOC cell adhesion associated, oncogene regulated)
- cyp26a1 (cytochrome P450 family 26 subfamily A member 1)
- selenoh (selenoprotein H)
- ruvbl2 (RuvB-like AAA ATPase 2)
- pcna (proliferating cell nuclear antigen)
- wls (Wnt ligand secretion mediator)
- gli2a (GLI family zinc finger 2a)
- paics (phosphoribosylaminoimidazole carboxylase, phosphoribosylaminoimidazole succinocarboxamide synthetase)
- fbl (fibrillarin rRNA 2'-O-methyltransferase)
- rad21a (RAD21 cohesin complex component a)
- selenon (selenoprotein N)
- meox1 (mesenchyme homeobox 1)
- fgf3 (fibroblast growth factor 3)
- cad (carbamoyl-phosphate synthetase 2, aspartate transcarbamylase, and dihydroorotase)
- sec31a (SEC31 homolog A, COPII coat complex component)
- ewsr1a (EWS RNA binding protein 1a)
- fgfr1a (fibroblast growth factor receptor 1a)
- lamb1a (laminin subunit beta 1a)
- heatr1 (HEAT repeat containing 1)
- dld (deltaD)
- unc45b (unc-45 myosin chaperone B)
- sox9a (SRY-box transcription factor 9a)
- akt2 (AKT serine/threonine kinase 2)
- foxi1 (forkhead box i1)
- chd7 (chromodomain helicase DNA binding protein 7)
- metap2b (methionyl aminopeptidase 2b)
- ssrp1a (structure specific recognition protein 1a)
- sulf1 (sulfatase 1)
- wee1 (WEE1 G2 checkpoint kinase)
- yap1 (Yes1 associated transcriptional regulator)
- lama1 (laminin subunit alpha 1)
- slc16a1b (solute carrier family 16 member 1b)
- ybx1 (Y box binding protein 1)
- frem1b (Fras1 related extracellular matrix 1b)
- cdh2 (cadherin 2, type 1, N-cadherin (neuronal))
- ror2 (receptor tyrosine kinase-like orphan receptor 2)
- ajuba (ajuba LIM protein)
- gli2b (GLI family zinc finger 2b)
- etv4 (ETS variant transcription factor 4)
- cers2b (ceramide synthase 2b)
- hdac1 (histone deacetylase 1)
- fzd7a (frizzled class receptor 7a)
- igf2bp1 (insulin like growth factor 2 mRNA binding protein 1)
- smarca4a (SWI/SNF related BAF chromatin remodeling complex subunit ATPase 4a)
- hoxd4a (homeobox D4a)
- epha4a (eph receptor A4a)
- her8a (hairy-related 8a)
- inppl1a (inositol polyphosphate phosphatase like 1a)
- vangl2 (VANGL planar cell polarity protein 2)
- gspt1l (G1 to S phase transition 1, like)
- cemip2 (cell migration inducing hyaluronidase 2)
- wnt5b (wingless-type MMTV integration site family, member 5b)
- ephb4b (eph receptor B4b)
- arf1 (ARF GTPase 1)
- alcamb (activated leukocyte cell adhesion molecule b)
- smarcc1a (SWI/SNF related BAF chromatin remodeling complex subunit C1a)
- esco2 (establishment of sister chromatid cohesion N-acetyltransferase 2)
- utp25 (UTP25 small subunit processor component)
- hcfc1a (host cell factor C1a)
- e2f7 (E2F transcription factor 7)
- jam2a (junctional adhesion molecule 2a)
- nkx6-2 (NK6 homeobox 2)
- plod1a (procollagen-lysine, 2-oxoglutarate 5-dioxygenase 1a)
- akap12b (A-kinase anchoring protein 12b)
- gpc4 (glypican 4)
- ctcf (CCCTC-binding factor (zinc finger protein))
- col18a1a (collagen type XVIII alpha 1 chain a)
